# lipid carrier activity

Organism: Danio rerio
Source: Gene Ontology annotations
Aspect: molecular function
Evidence codes: IBA biological aspect of ancestor; IEA electronic annotation; ISS sequence or structural similarity

Directly binding to a specific lipid and delivering it either to an acceptor molecule or to a specific location.

Genes annotated directly (4):
- abca3b (ATP binding cassette subfamily A member 3b): enables, IBA
- abca12 (ATP binding cassette subfamily A member 12): enables, IBA
- abca5 (ATP binding cassette subfamily A member 5): enables, IBA
- apoa1a (apolipoprotein A1a): enables, ISS

Genes annotated directly: enables, IEA (14):
- abca1a (ATP binding cassette subfamily A member 1a)
- abca1b (ATP binding cassette subfamily A member 1b)
- abca4b (ATP binding cassette subfamily A member 4b)
- abca7 (ATP binding cassette subfamily A member 7)
- apoba (apolipoprotein Ba)
- apobb.1 (apolipoprotein Bb, tandem duplicate 1)
- apobb.2 (apolipoprotein Bb, tandem duplicate 2)
- apoltp (apolipoprotein lipid transfer particle homolog)
- npc1 (Niemann-Pick disease, type C1)
- npc1l1 (NPC1-like 1)
- si:cabz01083442.1 (si:cabz01083442.1)
- vtg1 (vitellogenin 1)
- vtg3 (vitellogenin 3, phosvitinless)
- vtg8 (vitellogenin 8)

Genes annotated directly: enables, IEA; IBA (4):
vtg2, vtg4, vtg5, vtg6

Further genes annotated to more specific terms (65):
ano11, ano6, ano7, ano9b, apoa1b, apoeb, atg9b, atp10a, atp10b, atp10d, atp11a, atp11b, atp11c, atp8a1, atp8a2, atp8b1, atp8b2, atp8b3, atp8b4, atp8b5a, atp8b5b, atp9a, atp9b, cert1a, cideb,
clptm1l, cptp, gltpa, gltpb, gltpd2a, gltpd2b, osbpl3a, osbpl3b, osbpl6, osbpl7, pitpnab, pitpnb, pitpnc1a, pitpnc1b, pitpnm2, pitpnm3, plekha8, plekhj1, plrdgb, plscr3a, prelid3a, serinc5, si:ch211-71m22.1, si:ch211-71m22.3, si:ch211-71m22.5,
si:ch73-170d6.4, si:ch73-206p6.1, si:dkey-62k3.6, spns2, star, star2, stard3, tmem41b, tnfaip8l3, triap1, ttpa, vmp1, vps13a, vps13c, zgc:162608

Identifier: GO:0005319
Parent terms: is a molecular carrier activity
Child terms with annotated genes: lipid transfer activity (36); intramembrane lipid carrier activity (40)
